Gene set: PMC8438179-DataSheet2.xlsx-TSA Down NeuroCoV Vs IIH TcMeta-Unnamed 1
Species: Homo sapiens
Database: Enrichr library Rummagene signatures
Study: PMC8438179
Set type: gene sets mined from supplementary tables of open-access papers
Resource: https://rummagene.com/

Labelled down (70):
- STK38 (serine/threonine kinase 38)
- CAPN2 (calpain 2)
- HSPA1A (heat shock protein family A (Hsp70) member 1A)
- MGST3 (microsomal glutathione S-transferase 3)
- ZFP36L2 (ZFP36 like 2 zinc finger CCCH-type)
- TMPO (thymopoietin)
- HBB (hemoglobin subunit beta)
- DPYD (dihydropyrimidine dehydrogenase)
- TUBA1A (tubulin alpha 1a)
- DSTN (destrin, actin depolymerizing factor)
- JUNB (JunB proto-oncogene, AP-1 transcription factor subunit)
- TYROBP (transmembrane immune signaling adaptor TYROBP)
- USP7 (ubiquitin specific peptidase 7)
- PHKG2 (phosphorylase kinase catalytic subunit gamma 2)
- DCTD (dCMP deaminase)
- FAM117A (family with sequence similarity 117 member A)
- DGKZ (diacylglycerol kinase zeta)
- G6PD (glucose-6-phosphate dehydrogenase)
- GADD45B (growth arrest and DNA damage inducible beta)
- SRSF5 (serine and arginine rich splicing factor 5)
- AKAP8 (A-kinase anchoring protein 8)
- BTG2 (BTG anti-proliferation factor 2)
- IL2RG (interleukin 2 receptor subunit gamma)
- MDH1 (malate dehydrogenase 1)
- SMAD3 (SMAD family member 3)
- STAT6 (signal transducer and activator of transcription 6)
- ABCA7 (ATP binding cassette subfamily A member 7)
- SH3GLB2 (SH3 domain containing GRB2 like, endophilin B2)
- PRR5L (proline rich 5 like)
- BNIP3L (BCL2 interacting protein 3 like)
- NDUFV1 (NADH:ubiquinone oxidoreductase core subunit V1)
- SRSF8 (serine and arginine rich splicing factor 8)
- PBXIP1 (PBX homeobox interacting protein 1)
- TCF12 (transcription factor 12)
- CORO1A (coronin 1A)
- COX6A1 (cytochrome c oxidase subunit 6A1)
- CSRP1 (cysteine and glycine rich protein 1)
- NHERF1 (NHERF family PDZ scaffold protein 1)
- CITED2 (Cbp/p300 interacting transactivator with ED-rich tail 2)
- NPC1 (NPC intracellular cholesterol transporter 1)
- CREBBP (CREB binding lysine acetyltransferase)
- GNAI2 (G protein subunit alpha i2)
- HBD (hemoglobin subunit delta)
- ANP32B (acidic nuclear phosphoprotein 32 family member B)
- ST3GAL5 (ST3 beta-galactoside alpha-2,3-sialyltransferase 5)
- PLCB1 (phospholipase C beta 1)
- SPTAN1 (spectrin alpha, non-erythrocytic 1)
- S100A10 (S100 calcium binding protein A10)
- CTSW (cathepsin W)
- CALM1 (calmodulin 1)
- DEK (DEK proto-oncogene)
- VAT1 (vesicle amine transport 1)
- LY6E (lymphocyte antigen 6 family member E)
- CYFIP2 (cytoplasmic FMR1 interacting protein 2)
- OSTF1 (osteoclast stimulating factor 1)
- IDH2 (isocitrate dehydrogenase (NADP(+)) 2)
- CLIC3 (CLIC family member 3)
- DNAJB1 (DnaJ heat shock protein family (Hsp40) member B1)
- IRAK1 (interleukin 1 receptor associated kinase 1)
- PRDM2 (PR/SET domain 2)
- NBN (nibrin)
- MVP (major vault protein)
- QKI (QKI, KH domain containing RNA binding)
- CYLD (CYLD lysine 63 deubiquitinase)
- SUMO3 (small ubiquitin like modifier 3)
- NFKBIA (NFKB inhibitor alpha)
- STAG2 (STAG2 cohesin complex component)
- RAB11FIP1 (RAB11 family interacting protein 1)
- TUBA4A (tubulin alpha 4a)
- DEAF1 (DEAF1 transcription factor)
